Organism: Gallus gallus
Source: Gene Ontology annotations
Aspect: biological process
Evidence codes: IBA biological aspect of ancestor; IEA electronic annotation

Genes annotated directly (3):
- ELAC2 (elaC ribonuclease Z 2): involved in, IBA; IEA
- TRMT10C: involved in, IEA
- TRNT1 (tRNA nucleotidyl transferase 1): involved in, IBA; IEA

GO term: mitochondrial tRNA 3'-end processing
The process in which the 3' end of a pre-tRNA molecule is converted to that of a mature tRNA in the mitochondrion.
Identifier: GO:1990180
Synonyms: tRNA 3' processing in mitochondria; tRNA 3' processing in mitochondrion; tRNA 3'-end processing in mitochondria
Parent terms: is a mitochondrial RNA 3'-end processing; is a tRNA 3'-end processing; is a mitochondrial tRNA processing
